Organism: Homo sapiens
Source: miEAA, miRPathDB GO Biological process mature

microRNAs (1):
hsa-miR-29b-3p

microRNA set: cell migration involved in kidney development
